# TG(18:1(9Z)/24:1(15Z)/20:3n6)

Organism: Homo sapiens
Source: Harmonizome dataset HMDB Metabolites of Enzymes
Set type: metabolite
Association: protein-metabolite associations by manual literature curation
Measurement: association by literature curation

Genes (34):
- APOA1 (apolipoprotein A1)
- APOA4 (apolipoprotein A4)
- APOA5 (apolipoprotein A5)
- APOB (apolipoprotein B)
- APOC3 (apolipoprotein C3)
- APOE (apolipoprotein E)
- CD36 (CD36 molecule (CD36 blood group))
- CEL (carboxyl ester lipase)
- CES1 (carboxylesterase 1)
- CETP (cholesteryl ester transfer protein)
- CPT1A (carnitine palmitoyltransferase 1A)
- CPT1B (carnitine palmitoyltransferase 1B)
- CPT2 (carnitine palmitoyltransferase 2)
- DGAT1 (diacylglycerol O-acyltransferase 1)
- DGAT2 (diacylglycerol O-acyltransferase 2)
- LIPA (lipase A, lysosomal acid type)
- LIPC (lipase C, hepatic type)
- LIPE (lipase E, hormone sensitive type)
- LIPF (lipase F, gastric type)
- LIPG (lipase G, endothelial type)
- LPL (lipoprotein lipase)
- MGLL (monoglyceride lipase)
- MOGAT1 (monoacylglycerol O-acyltransferase 1)
- MOGAT2 (monoacylglycerol O-acyltransferase 2)
- MOGAT3 (monoacylglycerol O-acyltransferase 3)
- MTTP (microsomal triglyceride transfer protein)
- P4HB (prolyl 4-hydroxylase subunit beta)
- PLB1 (phospholipase B1)
- PNLIP (pancreatic lipase)
- PNLIPRP1 (pancreatic lipase related protein 1)
- PNLIPRP2 (pancreatic lipase related protein 2 (gene/pseudogene))
- PNPLA3 (patatin like domain 3, 1-acylglycerol-3-phosphate O-acyltransferase)
- PNPLA4 (patatin like domain 4, phospholipase and triacylglycerol lipase)
- SLC27A1 (solute carrier family 27 member 1)

Link: http://www.hmdb.ca/metabolites/HMDB49989
